Compound: phenylbutazone
Species: Homo sapiens
Database: DrugCentral

Targets (5):
- CYP2C9 (cytochrome P450 family 2 subfamily C member 9): pKi 4.72; enzyme
- FPR1 (formyl peptide receptor 1): pIC50 4.69; gpcr
- NAPRT (nicotinate phosphoribosyltransferase): pKi 10; enzyme
- PTGIS (prostaglandin I2 synthase): enzyme
- PTGS1 (prostaglandin-endoperoxide synthase 1): inhibitor; mechanism of action; pIC50 5.52; enzyme
